microRNA set: NONHSAG043565
Species: Homo sapiens
Database: miEAA, NPInter mature

microRNAs (3):
- hsa-miR-33b-3p
- hsa-miR-33a-3p
- hsa-miR-409-5p
